Set: dcn
Organism: Homo sapiens
Source: Harmonizome dataset GeneRIF Biological Term Annotations
Set type: biological term
Association: gene-biological term associations from literature-supported statements describing functions of genes
Measurement: association by literature curation
decorin. The protein encoded by this gene is a small cellular or pericellular matrix proteoglycan that is closely related in structure to biglycan protein. The encoded protein and biglycan are thought to be the result of a gene duplication. This protein is a component of connective tissue, binds to type I collagen fibrils, and plays a role in matrix assembly. It contains one attached glycosaminoglycan chain. This protein is capable of suppressing the growth of various tumor cell lines. There are multiple alternatively spliced transcript variants known for this gene. This gene is a candidate gene for Marfan syndrome. [provided by RefSeq, Jul 2008] (NCBI Entrez Gene Database, 1634)

Genes (14):
- CDH1 (cadherin 1)
- DCN (decorin)
- EPYC (epiphycan)
- FOXC1 (forkhead box C1)
- HSP90B1 (heat shock protein 90 beta family member 1)
- KDR (kinase insert domain receptor)
- KERA (keratocan)
- KRAS (KRas proto-oncogene, GTPase)
- LUM (lumican)
- PITX2 (paired like homeodomain 2)
- SMAD3 (SMAD family member 3)
- TGFB1 (transforming growth factor beta 1)
- TIMP2 (TIMP metallopeptidase inhibitor 2)
- TPM1 (tropomyosin 1)
